Transcription factor: ZNF10 (zinc finger protein 10)
Species: Homo sapiens
Database: ChEA3 tissue library, osteoblast
Content: genes co-expressed with the factor in samples of this tissue

Co-expressed genes (300):
PJVK, ZNF577, SPIN3, CTD-2623N2.3, CCPG1, ZMAT3, PREPL, RP11-295P9.13, OVGP1, SAXO4, UBXN4, ZNF418, CCDC39, AHCYL2, FAM13B, HGSNAT, FAM8A1, USP25, COLQ, CRYGS, NEO1, PPIEL, PTPRM, RNF103, RNPC3,
RCAN2, ARL6IP5, ZNF302, ZNF224, NT5C2, DCAF8, AF011889.5, ZNF84, RCBTB2, RALGAPB, SRSF11, IFT80, SUPT7L, ACAD11, PCDHB14, RNF146, ZNF248, SLC35A1, IFITM10, ZFP28, SH3YL1, RP11-795F19.5, VPS36, KIAA0232, LANCL1,
MYO6, DPY19L4, RP11-49C9.2, RP11-295K3.1, FBN1, GTF2I, ATP6AP2, PIGK, HEATR5A, ZNF251, ITGBL1, RP11-949J7.8, ZNF655, GOLGA6L5P, MFAP5, TMEM50B, MAN2A2, IL1RAP, KIAA1671, SLC12A1, GLIS2, ARHGEF37, PTPN21, ZNF449, CSAD,
ZFC3H1, ZNF334, FYRD1, OGT, RP4-800G7.2, ZNF846, ITFG1, FAN1, ADAMTS10, AMZ2P1, ZDHHC17, ZNF181, COL8A2, NAPEPLD, IZUMO4, TREX2, RGS11, DMTF1, NFE2L2, MEGF9, RIMKLB, ZFP90, DCAF17, CATSPERE, RCOR3,
CCDC146, OGA, GRAMD2B, RNF170, SIPA1L1, PLXDC2, PLEKHG4, FEM1B, ERCC6, PRMT2, TMEM168, SLC38A2, RBP5, CAMK1D, SERINC1, ZC3H12B, SLC23A3, CRIPAK, ALDH1L2, RGL4, RP11-419C5.2, POGZ, FNBP4, CLCC1, AMACR,
TBC1D3P5, SEL1L, CROT, TTC14, ZNF204P, ZNF83, ZNF404, ANXA9, FSTL1, TSTD2, INPP4A, RTN3, ZFYVE21, PALM, KRT16, PCDHB13, ADCY6, ADD3, ECM2, NAALADL2, MYLK4, LIMA1, WASL, ZBED3, LMBRD1,
SLC23A2, OR2C3, SESN3, RBM5, TMEM267, MDGA1, LATS2, SESTD1, KIF28P, NDFIP1, AC068279.3, TSSK4, SAMD9L, PEAK1, GLT8D1, ZNF154, ZNF540, MASP2, ZKSCAN8, C2orf66, PGAP1, SLC25A27, KLHDC1, KLHDC9, ANK2,
MYSM1, RP11-927P21.5, COPZ2, TCEA1, SLC46A3, GPR107, BMS1P3, DAPK1, IFNAR1, AC074141.3, MMAA, SLC44A2, C6orf89, PSAT1, NR2C1, CYP2E1, ZNF582, THBS3, BIVM, RNF19A, RBMS1, IQSEC1, PHKB, ZFP3, CD27,
METTL14, COL11A2, PAN2, NEK1, TRAM1, FHL1, CCNL2, ZNF135, RAPH1, COL14A1, SLC30A1, ETFDH, HERC2P2, RALGPS1, DGKD, RANBP9, GALNT1, SERPINI1, UBTD2, CCN2, PARP6, DGKA, VAMP4, PIGG, FGF7,
ZNF664, GSTA4, SSPN, ADAMTS13, TTC13, AC138969.4, RP11-96C23.11, TBC1D3B, SOS1, NAB1, NCOA7, MARCHF6, WDR11, TP53INP1, TEAD1, ZNF287, ZBED5, SEC31B, CYP2D6, FBXO11, IDS, ZNF605, RRN3P1, SLC9A5, NALCN,
SUN1, FHIP1B, IGFBP5, RBM39, NBPF12, INTS3, HCG9P5, HEG1, ZKSCAN8P1, DRC11, ZNF662, RP11-848P1.9, CEACAM19, ATP11B, SLC30A4, ITM2B, FKTN, RP13-104F24.1, KIF3A, MTERF2, AHSA2P, VPS13A, NFAT5, NCKAP1, PLEKHA1,
SLC4A4, DDX5, KRT87P, TDRD6, FGF14, LRRC56, TMEM47, FCHSD2, PAFAH1B1, OLFML2A, MTHFD1L, MIA3, JAKMIP3, LATS1, APBB3, TBC1D19, CCNT2, UBE2FP3, SGMS2, NSD3, TARBP1, TPD52L1, GORAB, ZNF671, ABCA2
